# host-mediated suppression of viral transcription

Organism: Sus scrofa
Source: Gene Ontology annotations
Aspect: biological process
Evidence codes: IEA electronic annotation; IMP mutant phenotype; ISS sequence or structural similarity

A process in which a host organism interferes with, inhibits or disrupts viral transcription.

Genes annotated directly (3):
- F1RTW1: involved in, ISS
- HMOX1 (heme oxygenase 1): involved in, IMP PMID:25086213; IEA
- CCL3L1 (chemokine (C-C motif) ligand 3-like 1): involved in, ISS in interaction with taxon 11676

Genes annotated directly: involved in, IEA (7):
HMGA2, HMOX2, JUN, POU2F3, TARDBP, TFAP4, ZNF639

Identifier: GO:0043922
Synonyms: negative regulation by host of viral transcription; negative regulation of viral transcription by host
Parent terms: is a host-mediated perturbation of viral transcription; is a host-mediated suppression of viral proces
